S1P3 pathway
Rattus norvegicus, NCI-Nature Pathway Interaction Database, Enrichment Map gene sets

Note: members projected from human orthologs

Genes (25):
- Akt1 (AKT serine/threonine kinase 1)
- Akt3 (AKT serine/threonine kinase 3)
- Cxcr4 (C-X-C motif chemokine receptor 4)
- Flt1 (Fms related receptor tyrosine kinase 1)
- Gna11 (G protein subunit alpha 11)
- Gna12 (G protein subunit alpha 12)
- Gna13 (G protein subunit alpha 13)
- Gna14 (G protein subunit alpha 14)
- Gna15 (G protein subunit alpha 15)
- Gnai1 (G protein subunit alpha i1)
- Gnai2 (G protein subunit alpha i2)
- Gnai3 (G protein subunit alpha i3)
- Gnao1 (G protein subunit alpha o1)
- Gnaq (G protein subunit alpha q)
- Gnaz (G protein subunit alpha z)
- Jak2 (Janus kinase 2)
- Mapk1 (mitogen activated protein kinase 1)
- Mapk3 (mitogen activated protein kinase 3)
- Pdgfb (platelet derived growth factor subunit B)
- Pdgfrb (platelet derived growth factor receptor beta)
- Rac1 (Rac family small GTPase 1)
- Rhoa (ras homolog family member A)
- S1pr3 (sphingosine-1-phosphate receptor 3)
- Src (SRC proto-oncogene, non-receptor tyrosine kinase)
- Vegfa (vascular endothelial growth factor A)
